# amyotrophic lateral sclerosis type 2

Organism: Rattus norvegicus
Source: Rat Genome Database disease ontology annotations
Evidence codes: ISO sequence orthology

An amyotrophic lateral sclerosis that has material basis in mutation in the alsin gene on chromosome 2.

Genes annotated directly (1):
- Als2 (alsin Rho guanine nucleotide exchange factor ALS2): ISO from CTD; ISO from OMIM; ISO from ClinVar PMID:11586298

Identifier: DOID:0060194
Synonyms: ALS2; amyotrophic lateral sclerosis 2; AMYOTROPHIC LATERAL SCLEROSIS TYPE 2, JUVENILE; juvenile amyotrophic lateral sclerosis 2
Parent terms: is a Juvenile Amyotrophic Lateral Sclerosis
